# positive regulation of vesicle fusion

Organism: Drosophila melanogaster
Source: Gene Ontology annotations
Aspect: biological process
Evidence codes: IBA biological aspect of ancestor; IDA direct assay

Any process that activates or increases the frequency, rate or extent of vesicle fusion.

Genes annotated directly (4):
- CG6454 (uncharacterized protein): involved in, IBA
- nSyb (neuronal Synaptobrevin): involved in, IDA PMID:12364587; IDA PMID:22270918
- Syt1 (Synaptotagmin 1): involved in, IDA PMID:20688915
- Syt4 (Synaptotagmin 4): involved in, IDA PMID:20688915

Further genes annotated to more specific terms (6):
Syt7, Pld, Rph, Sec5, CG14435, Sytalpha

Identifier: GO:0031340
Synonyms: up regulation of vesicle fusion; up-regulation of vesicle fusion; upregulation of vesicle fusion
Parent terms: is a positive regulation of organelle organization; is a regulation of vesicle fusion; is a positive regulation of transport
Regulates: positively regulates vesicle fusion
Child terms with annotated genes: positive regulation of synaptic vesicle fusion to presynaptic active zone membrane (5); positive regulation of Golgi vesicle fusion to target membrane (2); positive regulation of autophagosome-lysosome fusion (1)
